# carnitine transmembrane transport

Organism: Aspergillus nidulans FGSC A4
Source: Gene Ontology annotations
Aspect: biological process
Evidence codes: IBA biological aspect of ancestor

The directed movement of carnitine across a membrane.

Genes annotated directly (1):
- ANIA_05356 (carnitine:acyl carnitine antiporter): involved in, IBA

Identifier: GO:1902603
Parent terms: is a carnitine transport; is a transmembrane transport
